# Perrault syndrome 6

Organism: Drosophila melanogaster
Source: Alliance of Genome Resources disease annotations
Evidence codes: IEA electronic annotation

A Perrault syndrome that is characterized by sensorineural deafness in both males and females, with females also presenting with ovarian dysgenesis resulting in amenorrhea and infertility and that has material basis in homozygous mutation in the ERAL1 gene on chromosome 17q11.

Associated genes (1):
- CG7488 (uncharacterized protein): implicated via orthology, IEA based on ERAL1 (Hsa)

Identifier: DOID:0080256
Synonyms: PRLTS6
Parent terms: is a Perrault syndrome
